# S516

Organism: Homo sapiens
Source: Probes & Drugs

Targets (15):
- TUBA1A (tubulin alpha 1a): cellular pActivity 5.37
- TUBA1B (tubulin alpha 1b): cellular pActivity 5.37
- TUBA1C (tubulin alpha 1c): cellular pActivity 5.37
- TUBA3C (tubulin alpha 3c): cellular pActivity 5.37
- TUBA3E (tubulin alpha 3e): cellular pActivity 5.37
- TUBA4A (tubulin alpha 4a): cellular pActivity 5.37
- TUBB (tubulin beta class I): cellular pActivity 5.37
- TUBB1 (tubulin beta 1 class VI): cellular pActivity 5.37
- TUBB2A (tubulin beta 2A class IIa): cellular pActivity 5.37
- TUBB2B (tubulin beta 2B class IIb): cellular pActivity 5.37
- TUBB3 (tubulin beta 3 class III): cellular pActivity 5.37
- TUBB4A (tubulin beta 4A class IVa): cellular pActivity 5.37
- TUBB4B (tubulin beta 4B class IVb): cellular pActivity 5.37
- TUBB6 (tubulin beta 6 class V): cellular pActivity 5.37
- TUBB8 (tubulin beta 8 class VIII): cellular pActivity 5.37
